Organism: Rattus norvegicus
Source: Rat Genome Database disease ontology annotations
Evidence codes: ISO sequence orthology

Genes annotated directly (1):
- Smo (smoothened, frizzled class receptor): ISO from CTD; ISO from OMIM; ISO from ClinVar PMID:25741868

Disease: Winter Shortland Temple Syndrome
Identifier: DOID:9007790
Synonyms: asymmetric craniofacial malformations with polysyndactyly and abnormal skin and gut development; CRJS; Curry Jones syndrome
Parent terms: is a syndactyly; is a syndrome; is a Skin Abnormalities; is a Craniofacial Abnormalities
